Gene list: Subarachnoid hemorrhage
Species: Homo sapiens
Database: Enrichr library PheWeb 2019
Set type: genes mapped to variants associated with a trait
Resource: http://pheweb.sph.umich.edu/

Genes (12):
GHITM, FSTL1, B3GLCT, RP11-706O15.1, GRM5, LHX2, NOSIP, PRL, BCAT1, ITGB8, ALDH16A1, SLC17A7
